SCYL1 (SCY1 like pseudokinase 1)
Homo sapiens, KEA3, PhosphoNetworks.rawKSI library

Content: substrates found on protein microarrays (PhosphoNetworks)

Substrates (15):
- ACTL6B (actin like 6B)
- AIRE (autoimmune regulator)
- CHEK2 (checkpoint kinase 2)
- CSRP3 (cysteine and glycine rich protein 3)
- DGCR8 (DGCR8 microprocessor complex subunit)
- EIF3C (eukaryotic translation initiation factor 3 subunit C)
- ETV4 (ETS variant transcription factor 4)
- FAM110D (family with sequence similarity 110 member D)
- GNA12 (G protein subunit alpha 12)
- MTA1 (metastasis associated 1)
- PINX1 (PIN2 (TERF1) interacting telomerase inhibitor 1)
- PLG (plasminogen)
- TBC1D10B (TBC1 domain family member 10B)
- UHMK1 (U2AF homology motif kinase 1)
- WDR45B (WD repeat domain 45B)
